Organism: Homo sapiens
Source: Probes & Drugs

Targets (7):
- ALOX15 (arachidonate 15-lipoxygenase): biochemical pActivity 4.7
- FFP: biochemical pActivity 4.35
- GRM1 (glutamate metabotropic receptor 1): antagonist; biochemical pActivity 4.19; cellular pActivity 4.24
- GRM5 (glutamate metabotropic receptor 5): antagonist; biochemical pActivity 4.6
- KDM4E (lysine demethylase 4E): biochemical pActivity 5.0
- SLC7A11 (solute carrier family 7 member 11): biochemical pActivity 5.3; cellular pActivity 4.82
- TDP1 (tyrosyl-DNA phosphodiesterase 1): biochemical pActivity 4.35

Compound: (S)-4-CARBOXYPHENYLGLYCINE
